Therapeutic Target Database, clinical trial target

Drugs by highest clinical status
Phase 2: GSK1322322 (modulator)
Terminated: Actinonin (inhibitor)
Investigative: HYDROXY[3-(6-METHYLPYRIDIN-2-YL)PROPYL]FORMAMIDE (inhibitor); 2-(3-BENZOYLPHENOXY)ETHYL(HYDROXY)FORMAMIDE (inhibitor); [HYDROXY(3-PHENYLPROPYL)AMINO]METHANOL (inhibitor); VRC3375 (inhibitor); N-alkyl urea hydroxamic acids (inhibitor); Bb-3497 (inhibitor); N-(2-Acetamido)Iminodiacetic Acid (inhibitor); NVP-PDF386 (inhibitor); 3-Sulfinoalanine (inhibitor); Cysteinesulfonic Acid (inhibitor); Double Oxidized Cysteine (inhibitor); Formic Acid (inhibitor)

Function: Removes the formyl group from the N-terminal Met of newly synthesized proteins. Requires at least a dipeptide for an efficient rate of reaction. N-terminal L-methionine is a prerequisite for activity but the enzyme has broad specificity at other positions.
Class: Carbon-nitrogen hydrolase
Synonyms: def; Stap-coc Polypeptide deformylase
Gene: Stap-coc def
Target: Staphylococcus Peptide deformylase (Stap-coc def)
